Transcription factor: ZNF280A (zinc finger protein 280A)
Species: Homo sapiens
Database: ChEA3 tissue library, urinary
Content: genes co-expressed with the factor in samples of this tissue

Co-expressed genes (300):
EIF4E1B, CCNG1, CRYBA4, OTX2, RP11-536C10.2, GPR19, GET1P1, COLEC10, DESI2, NKX1-2, GPM6B, POLR3G, CENPH, SOX2, DNMT3B, CUZD1, LIN28A, GPR176, C1orf94, RP11-486M3.3, GARIN1B, NLN, PPM1J, FEZF1, MRPS27,
FGFBP3, SLC27A6, CNMD, CAMKV, KLHL12, L1TD1, P2RX6P, PSAT1, GARS1, RMI2, TAF9, STK26, GFPT2, TERF1, BUB1B, TRIM71, FAM131B, PPP1CC, HES3, USP44, BTF3L4P2, CRIPTO, ZIC3, DAZL, NELL2,
SLC16A1, RIMS3, DHFRP1, MSL3B, AKAP14, RP5-1155K23.4, RP11-320A16.1, PKIB, SPDL1, ADD2, RAB39B, ASNS, NUDT5, GYG2, VRTN, ZWILCH, RP11-640N20.6, TRIM37, ZIC2, RP11-547M24.1, MTHFD2, CENPVL1, RP11-141O19.1, FOXA3, RND2,
CFAP95, CYP2A13, SEPHS1, KARS1, RPL39L, FOXI3, SLC7A3, KLHL4, RIT2, CYP26A1, FGF2, HNRNPA1, OPTC, RP13-77O11.11, SMN1, EPRS1, PAICS, SMG8, GH2, UGP2, RP11-435I10.3, DPPA5, ZFP42, TAFA3, NLGN4X,
SYT6, CHRNA9, ZSCAN10, AEN, LRRN1, CUL2, MASTL, WDCP, ENTREP2, CACNG7, IGF2BP3, NR6A1, PRIM1, AP1S2, LRAT, XPOT, CPNE9, LARS1, TCEA1, TMEM121B, UCMA, RUMY1, HAPLN4, GTF2E1, MSANTD3-TMEFF1,
HCN4, SALL2, CCDC63, APELA, PTPRZ1, NUDT11, GUCA1A, CRYGEP, CCNB1IP1, KIF5A, POU5F1, ANOS1, KRTAP13-4, MRPL9P1, CDCA7L, CATSPER4, MSX2P1, ARHGAP19, HSPE1-MOB4, NUP54, NKAIN1, SV2A, GPC4, GABRA5, CCN3,
NANOGP8, MSH2, GSC2, ALG8, AGPAT5, HLA-DPA3, RASGEF1A, CST11, PPAT, PROKR1, GFY, CCNJ, LTA4H, PMEL, LHFPL1, IARS2, SRP68, CHAC1, TKT, TUNAR, AASS, RSL24D1, AMMECR1, CCZ1, RHBDL3,
HTR1A, PRAME, PTH, GPR139, NPM1, WDHD1, SNCB, OR52N2, TRBV26OR9-2, NIF3L1, FGF21, RP11-277E18.2, ORC1, PALB2, GDPD2, RPL4, MTA3, NF1P7, C17orf58, C8orf88, ZC4H2, BBS4, DIRAS1, GLT6D1, CALR3,
WNT8A, OR52A1, FAM86C2P, CCNB1, HTR3A, CHGA, BEND4, CCNB2, NAE1, C13orf42, CCKBR, UBLCP1, CHCHD3, EIF2AK4, TMEM69, MEGF10, SYNDIG1L, TXNRD1, ZBTB39, TOMM20, NUDT10, PIR, MAGEB16, EDA, KRT19P6,
PPT1, XPO7, FOXH1, CDH17, ECEL1P1, BCAT1, ZDHHC22, CCNA2, NUDCD1, HMMR, DSCC1, TBCE, CLGN, CDK7, BECN2, RP11-359E7.3, RP11-359H3.1, DCAF13, TXLNG, RP11-504E21.1, DDIAS, GRID2, ATIC, GIP, RUMY4,
PCYT1B, DEPDC1B, RP11-350D17.3, DPPA4, KB-1125A3.14, TAFA4, LCN9, NAP1L3, GJA1, KNSTRN, CDC25C, DAP3, TARS1, PCDH20, OIP5, PUDP, PTTG1, PHC1, RP11-478C6.5, RP11-463C8.4, GABRB3, SET, TRIM36, YARS1, DPYSL3,
NALF2, DNAJC12, PSIP1, HAUS1, SPMAP2L, GTF3C2, C19orf84, EPHA8, SKA3, RUMY2, AMZ2, TRIAP1, TEX13B, PDZD4, EIF3E, IGSF1, HSP90AB1, HMG20A, RP11-251G23.2, RP11-114H24.2, SINHCAF, TNPO3, DPH5, PYCR1, OCRL
